Transcription factor: ZNF804A (zinc finger protein 804A)
Species: Homo sapiens
Database: ChEA3 tissue library, hematopoietic
Content: genes co-expressed with the factor in samples of this tissue

Co-expressed genes (300):
FXNP1, PUDPP3, RP11-119F19.4, MTCO3P38, BNIP3P25, EDNRB, RPS15AP12, RP11-305O4.2, OR4H6P, RP3-508D13.1, CTD-2649C14.1, CPA5, OR4C2P, RPL10AP1, SMIM45, GLB1L, GOLGA8UP, RPL12P11, RP11-566F5.1, RP11-616K22.1, RP11-163E9.2, ZNF736P4Y, PIGV, USP9YP11, MUC1,
DDX31, CDK20, RP11-468H14.1, SLC2A3P2, FAM90A26, RP11-515C16.1, HAUS6, ZNF625-ZNF20, CFAP263, RP11-598P20.5, ZNF345, NOD1, RP11-5P18.1, RP11-1O7.1, ZNF700, RP11-281O15.2, LL22NC03-84E4.8, RP11-23A22.1, FNDC10, PCNAP3, RP13-539F13.2, MOB3A, RP11-381E24.1, XXBAC-BCX105D18.9, SLC34A1,
AC062022.1, GAPDHP20, RP11-114F3.5, FAM86C1P, GPR143, ARHGEF5, OR5P1P, HMGB1P14, RFX7, AMIGO2, RP11-114H24.4, AC007016.3, RP11-109L13.5, RP13-977J11.5, CCDC112, MTAP, SMIM19, RRM2P2, RP11-219H23.1, ZNF420, RP11-665E10.5, MTCO3P9, RP11-134K13.2, RPL37AP8, RPS7P4,
UGT2B28, RPS29P22, RP11-3J10.7, MRPL24, RPF1, RP11-142L4.3, RP11-582E3.4, GYG1P3, GAGE12B, MGA, RP11-366I13.3, RC3H2, AC097713.5, GYG1P1, GSTP1P1, PDCD5P1, POLA1, EXOSC3P1, RABL2A, RP11-30P6.1, C4B_2, C11orf24, RPS15AP27, REPS2, DASS-312M4.10,
RARRES1, RP11-306I1.1, RPS15P9, GAPDHP33, RP11-665C14.1, TIMM23, GCLC, ALG10B, RPL31P56, RPL31P28, CTC-479C5.11, KCTD15, SPDL1, RANBP6, TMEM218, RP1-283E3.4, WDR35, CTA-268H5.9, RRP8, NOP56P1, SPSB2, DHX40P1, RP11-552E4.5, CYB5R1, RP11-400G3.3,
CCNT2, U82695.5, ZMYM2, ACSM1, PSMC1P8, CTDSPL2, SEC13P1, RP11-781E19.1, PROCA1, SMC6, SLFN11, ADGRB3, RP11-158O16.1, TRAV30, RP11-3M1.3, HBS1L, SUV39H2, SEMA4F, ZFP57, LCA5, RPS3AP9, TAS2R38, JAK2, ARID2, TMX2P1,
TCTA, RP11-361M10.4, VPS52, DDX56, RP11-475I24.9, TRARG1, STXBP5, SCGB2A2, GAPDHP39, SLC35A4, AGAP10P, GCC1, SHARPIN, DPF2, RPL7L1P12, RP11-83J16.3, COA7, LIAS, CRACD, RP11-80H18.3, MAT2A, ZNF524, MED1, AC004951.5, RP11-280O24.3,
DPRXP4, RP11-420A21.1, LDHAP5, FABP5P1, AC079354.6, KRT18P59, CCDC51, ASS1P4, CLCA3P, NUDT7, RP3-481A17.1, RPL7AP33, C4orf33, FABP5P2, PCMT1, RP11-644F5.15, R3HCC1, VSIG8, TMX2, RPL23AP8, ALG1L9P, ASPDH, HAUS5, MT-CYB, FAM187A,
LPP, ABHD10, KIF14, SNRPGP9, RP11-214N16.2, RP11-156P1.2, KTI12, RP11-1212A22.4, ADAM6, PLGRKT, PNKDP1, RP11-704M14.2, MYL6P2, ARV1, ZNF682, SPDYE12, NDUFB9P2, ATXN7L2, AC092170.1, ODR4, AF146191.8, RP4-657M3.2, SNRPFP3, WFDC10B, CRABP1,
WFDC10A, CTC-507E12.1, MIS18BP1, OFD1P2Y, CYP2C56P, CXorf66, RP11-430C7.2, RP11-211N8.3, ZNF646, RP11-96C23.11, NUTM2E, NOMO1, CHRNA9, MEAF6P1, NECAB1, VTN, RPAP3, RP11-123N4.4, RP5-1061H20.3, RAD54B, AC013262.1, RP11-264F23.1, MRPL27, GINS1, POU4F2,
CCNJP1, ITPR1, RP11-404P21.9, NDUFAF7, HSPB1P2, RP11-603K19.1, ARAF, NSMCE1, SBNO1, APEX2, FAM24B, RP11-40H19.1, TRIM50, RSPO1, NDUFB4P11, LRCH2, MCU, SNRPCP11, SLC18A2, RNF31, SYCE1, GCOM1, RPL21P123, DTL, RP11-685B14.1,
CSNK1A1, TMX4, RPS4XP7, COL22A1, RP11-552O4.2, DNM1P51, RPL21P66, RPS21P4, OPN3, HLTF, MAP6, ABCE1, PNRC2P1, RP5-1114G22.1, SLC15A5, RPL8P2, LL22NC03-80A10.11, CSNK1A1L, FAM86EP, OLFM3, MTND3P13, GALNT13, RPL3P6, MTX3, HIVEP2
